Organism: Homo sapiens
Source: ChEA3 tissue library, osteoblast
Content: genes co-expressed with the factor in samples of this tissue

Co-expressed genes (300):
JMY, N4BP2L2, TMEM106B, BMPR1A, RB1CC1, CARF, RALGAPA1, ZNF225, SNX13, CPLANE1, ZNF638, CLIP4, TTBK2, TBC1D12, ZNF33A, FGF14, DOP1A, VPS13B, MPDZ, ZNF181, RAB11FIP1P1, PCMTD1, ZNF333, ZNF91, PEX1,
ZBTB37, ZNF606, ACAP2, SERAC1, BCLAF3, FAM13B, BAZ2B, EPS15, EFCAB6, CCDC180, ULK2, SHPRH, ZNF37A, VPS8, DMXL1, FBXO25, UBN2, RCOR3, ZNF708, CATSPERE, CAPN7, ZNF570, ATOSA, GOLM2, ATM,
ELK4, PTPN4, ZNF566, SLC30A4, FRS2, ZFP14, ZNF624, MKLN1, TMEM67, SCART1, BLTP1, DCUN1D1, PLEKHM3, ZNF549, CLN5, DDR2, NAA30, ARIH1, TBC1D32, ATF2, SPG11, SNX14, TRIM13, ZNF559, SEPSECS,
FMO5, XRN1, ARHGAP12, DENND2C, UBR2, RAB33B, USP34, TRPM7, AGGF1, MIER1, ARHGEF12, ZNF846, ANKRD10, DST, ARHGAP5, MBD5, ZNF800, TOGARAM1, FBXL4, RASGEF1B, BCKDHB, ZNF652, ZNF436, TEX35, SPAST,
ZMYM5, DCAF17, ZFYVE16, TANK, NPIPB4, CYP1B1, PCNX2, JMJD1C, ZNF615, SPPL2A, SETX, B3GALNT2, TBCEL, POFUT3, ZNF234, PHC3, GTF2IRD2B, CREBRF, TTC34, ZNF224, TBCK, HIPK3, APPBP2, EPC1, VPS50,
CD160, ZNF197, IFT80, RP11-1023L17.1, ZNF780B, ZYG11B, CCDC144BP, SENP6, RNPC3, RNF103, PPM1A, NHLRC2, TTN, ANKIB1, ZNF571, PGBD2, CYP46A1, TDRD3, PEAK1, KCTD18, BRD10, ZRANB1, SEL1L, TRAPPC8, ZNF776,
WDR11, ZC3H14, DNAJB14, NF1, DAPK1, GK5, INPP4A, TRAM1, VPS54, ABHD18, ZNF621, ZNF808, TTC14, NCOA2, DDHD1, ZFYVE9, RBMS3, TECRL, ADGB, ZNF37BP, ZNF737, MED13, BRWD1, BNIP2, UBE2Q2P1,
WDFY3, DCAF10, PLXDC2, DPY19L1P1, ZBTB44, AGO3, ZKSCAN8, FAM135A, ZMYM6, ZNF568, GOLGA2P11, RESF1, HECTD1, DMGDH, ZC3H11A, STX7, VPS13A, SNRK, PRKN, PHKB, TTC39B, EFCAB7, ZNF717, AHR, DNAH1,
PTPRG, LRRC37A16P, MBTD1, TCP11L2, SLC66A3, WASHC4, PARGP1, ANKRD36, CFL1P1, KRIT1, KIDINS220, PDE5A, OXR1, SAV1, ZMAT3, SCYL3, RRAGB, SLC30A7, PIKFYVE, FBXO3, IL1RAP, PFKFB2, CENPC, HMBOX1, KIF27,
CCPG1, GAB1, SBF2, TRIM4, SMAD4, MON2, USP45, TASOR, POLI, EFCAB13, KMT2C, ZNF548, SESTD1, VPS13D, ERMARD, TP53INP1, RPS4XP5, ITSN2, CDK13, SLC49A4, ANGEL2, ZNF280D, FCHO2, GATAD1, SMG1,
INO80D, HECA, PSEN1, ZNF546, KANSL1L, ZBTB10, SLC38A6, DRC3, SCAF11, ZNF417, ICA1L, CMTM4, FBXL17, ZNF84, GLS, ZMYM2, TIGD1, PTEN, ETNK1, ZNF44, TBC1D5, RIMKLBP2, ZNF347, ZNF836, PLG,
MYO1E, RP11-484L7.2, DCDC2B, ALPK2, TBL1XR1, NRDE2, AF011889.5, ATG2B, PRKAR1A, LASP1NB, RNF13, RUFY3, ZNF329, HACE1, SH3YL1, TUT4, PLA2G12A, RNF180, ZKSCAN1, BRAF, ZNF493, ZNF780A, AGO4, ATP11B, ZZZ3

Transcription factor: ZNF529 (zinc finger protein 529)
